# COG complex

Organism: Candidozyma auris
Source: Gene Ontology annotations
Aspect: cellular component
Evidence codes: IEA electronic annotation

A multisubunit tethering complex of the CATCHR family (complexes associated with tethering containing helical rods) that has a role in tethering vesicles to the Golgi prior to fusion. Composed of 8 subunits COG1-8.

Genes annotated directly (3):
- CJI97_004897: part of, IEA
- CJI97_003609: part of, IEA
- CJI97_003250: part of, IEA

Identifier: GO:0017119
Synonyms: conserved oligomeric Golgi complex; Golgi transport complex
Parent terms: is a vesicle tethering complex; part of Golgi apparatus
